Organism: Homo sapiens
Source: Enrichr library Rummagene signatures
Set type: gene sets mined from supplementary tables of open-access papers
Resource: https://rummagene.com/

Labelled up (49):
- KLF2 (KLF transcription factor 2)
- NFIL3 (nuclear factor, interleukin 3 regulated)
- SRGN (serglycin)
- AKR1C1 (aldo-keto reductase family 1 member C1)
- DDX3Y (DEAD-box helicase 3 Y-linked)
- HSD11B1 (hydroxysteroid 11-beta dehydrogenase 1)
- UGP2 (UDP-glucose pyrophosphorylase 2)
- TNFAIP6 (TNF alpha induced protein 6)
- NOS2 (nitric oxide synthase 2)
- KLF9 (KLF transcription factor 9)
- CEBPB (CCAAT enhancer binding protein beta)
- AKR1C3 (aldo-keto reductase family 1 member C3)
- HAPLN1 (hyaluronan and proteoglycan link protein 1)
- SPARC (secreted protein acidic and cysteine rich)
- ZFP36L2 (ZFP36 like 2 zinc finger CCCH-type)
- NNMT (nicotinamide N-methyltransferase)
- SNORC (secondary ossification center associated regulator of chondrocyte maturation)
- MT2A (metallothionein 2A)
- RPS4X (ribosomal protein S4 X-linked)
- AKR1C2 (aldo-keto reductase family 1 member C2)
- PTX3 (pentraxin 3)
- FN1 (fibronectin 1)
- TOB1 (transducer of ERBB2, 1)
- ARID5B (AT-rich interaction domain 5B)
- SERPINE2 (serpin family E member 2)
- ANKRD28 (ankyrin repeat domain 28)
- MAF (MAF bZIP transcription factor)
- ZBTB16 (zinc finger and BTB domain containing 16)
- GLUL (glutamate-ammonia ligase)
- MT1X (metallothionein 1X)
- CFH (complement factor H)
- RHOB (ras homolog family member B)
- SOCS2 (suppressor of cytokine signaling 2)
- CDO1 (cysteine dioxygenase type 1)
- ZFAND5 (zinc finger AN1-type containing 5)
- CCL20 (C-C motif chemokine ligand 20)
- AKR1C4 (aldo-keto reductase family 1 member C4)
- SAT1 (spermidine/spermine N1-acetyltransferase 1)
- MMP3 (matrix metallopeptidase 3)
- ZNF385B (zinc finger protein 385B)
- GALNT15 (polypeptide N-acetylgalactosaminyltransferase 15)
- TSC22D3 (TSC22 domain family member 3)
- NAMPT (nicotinamide phosphoribosyltransferase)
- LUM (lumican)
- IGFBP4 (insulin like growth factor binding protein 4)
- MEDAG (mesenteric estrogen dependent adipogenesis)
- SOX9 (SRY-box transcription factor 9)
- STC1 (stanniocalcin 1)
- PDK4 (pyruvate dehydrogenase kinase 4)

Gene set: PMC8858629-CTM2-12-e702-s007.xlsx-LC UP-Unnamed 0
Study: PMC8858629
